GO term: cingulate gyrus development
Species: Rattus norvegicus
Database: Gene Ontology annotations
Description: The progression of the cingulate gyrus over time from its initial formation until its mature state. The cingulate gyrus is a ridge in the cerebral cortex located dorsal to the corpus callosum.
Identifier: GO:0021765
Parent terms: is a animal gross anatomical part developmental process; part of limbic system development
Aspect: biological process
Evidence codes: ISO sequence orthology

Genes annotated directly (1):
- Gabrb3 (gamma-aminobutyric acid type A receptor subunit beta 3): acts upstream of or within, ISO
